# sperm-egg recognition

Organism: Homo sapiens
Source: Gene Ontology annotations
Aspect: biological process
Evidence codes: IBA biological aspect of ancestor; IDA direct assay; IEA electronic annotation; ISS sequence or structural similarity

The initial contact step made between the sperm plasma membrane and outer layer of the egg during fertilization.

Genes annotated directly (11):
- DCST1 (DC-STAMP domain containing 1): involved in, ISS; IEA
- DCST2 (DC-STAMP domain containing 2): involved in, ISS
- CD9 (CD9 molecule): involved in, ISS; IEA
- IZUMO1R (IZUMO1 receptor, JUNO): involved in, ISS; IBA; IEA
- SPESP1 (sperm equatorial segment protein 1): involved in, ISS
- SPACA4 (sperm acrosome associated 4): involved in, IBA
- SPACA6 (sperm acrosome associated 6): involved in, IDA PMID:39423812
- FREY1 (Frey regulator of sperm-oocyte fusion 1): involved in, ISS; IBA; IEA
- IZUMO1 (izumo sperm-oocyte fusion 1): involved in, IDA PMID:39423812; IEA; ISS
- SPPL2C (signal peptide peptidase like 2C): involved in, ISS
- TMEM81 (transmembrane protein 81): involved in, IDA PMID:39423812; IBA

Further genes annotated to more specific terms (22):
TEX101 ZPBP SPA17 ADAM2 ZP4 PRSS37 ALDOA ZP1 FER1L5 PCSK4 ZP3 SPAM1 PRSS55 ZP2 VDAC2 FETUB UBAP2L ADAM18 ZAN ADAM32 ZPBP2 LY6K

Identifier: GO:0035036
Parent terms: is a cell-cell recognition; part of single fertilization
Child terms with annotated genes: binding of sperm to zona pellucida (24)
